sodium-dependent multivitamin transmembrane transporter activity
Gallus gallus, Gene Ontology annotations

Enables the transfer of a solute or solutes from one side of a membrane to the other according to the reaction: multivitamin(out) + Na+(out) = multivitamin(in) + Na+(in). Multivitamins include pantothenate, biotin and lipoate.

Identifier: GO:0008523
Parent terms: is a solute:sodium symporter activity; is a vitamin transmembrane transporter activity
Aspect: molecular function
Evidence codes: IBA biological aspect of ancestor; IEA electronic annotation

Genes annotated directly (1):
- SLC5A6 (solute carrier family 5 member 6): enables, IBA; IEA
